GO0010637 negative regulation of mitochondrial fusion
Rattus norvegicus, miEAA, miRWalk GO mature

microRNAs (1):
- rno-miR-145-5p
